# combined oxidative phosphorylation deficiency 11

Organism: Mus musculus
Source: Alliance of Genome Resources disease annotations
Evidence codes: IEA electronic annotation

A combined oxidative phosphorylation deficiency characterized by neonatal hypotonia, lactic acidosis, death in infancy and in some cases respiratory insufficiency, foot deformities, or seizures that has material basis in homozygous or compound heterozygous mutation in the RMND1 gene on chromosome 6q25.1.

Associated genes (1):
- Rmnd1 (required for meiotic nuclear division 1 homolog): implicated via orthology, IEA based on RMND1 (Hsa)

Identifier: DOID:0111481
Synonyms: combined oxidative phosphorylation defect type 11; COXPD11; infantile encephaloneuromyopathy, due to mitochondrial translation defect
Parent terms: is a autosomal recessive disease; is a combined oxidative phosphorylation deficiency
